Organism: Rattus norvegicus
Source: Gene Ontology annotations
Aspect: biological process
Evidence codes: IBA biological aspect of ancestor; IEA electronic annotation

Genes annotated directly (1):
- Exosc10 (exosome component 10): involved in, IEA; IBA

Genes annotated directly: involved in, IBA (8):
- Eri1 (exoribonuclease 1)
- Eri2 (ERI1 exoribonuclease family member 2)
- Eri3 (ERI1 exoribonuclease family member 3)
- Exosc1 (exosome component 1)
- Exosc2 (exosome component 2)
- Exosc3 (exosome component 3)
- Exosc8 (exosome component 8)
- Exosc9 (exosome component 9)

GO term: exonucleolytic trimming to generate mature 3'-end of 5.8S rRNA from tricistronic rRNA transcript (SSU-rRNA, 5.8S rRNA, LSU-rRNA)
Exonucleolytic digestion of a pre-rRNA molecule to generate the mature 3'-end of a 5.8S rRNA molecule derived from an originally tricistronic pre-rRNA transcript that contained the Small Subunit (SSU) rRNA, the 5.8S rRNA, and the Large Subunit (LSU) rRNA in that order from 5' to 3' along the primary transcript.
Identifier: GO:0000467
Parent terms: is a rRNA 3'-end processing; part of maturation of 5.8S rRNA from tricistronic rRNA transcript (SSU-rRNA, 5.8S rRNA, LSU-rRNA)
